# GO0005811 lipid particle

Organism: Rattus norvegicus
Source: miEAA, miRWalk GO mature

microRNAs (4):
- rno-miR-1-3p
- rno-miR-29a-3p
- rno-miR-29b-3p
- rno-miR-29c-3p
